Set: MP:0011708 decreased fibroblast cell migration
Species: Mus musculus
Database: Enrichr library MGI Mammalian Phenotype 2017
Set type: genes associated with a phenotype

Genes (20):
Appl2 Arhgef28 Arid5b Egfr Ehd1 Flnb Fzr1 Itgb1 Mrc2 Ncoa3 Nfkb2 Palld Plec Ptk2 Rapgef1 Schip1 Sdc4 Sgpl1 Syne2 Zfand5
